Organism: Homo sapiens
Source: DIANA-TarBase v9

Targets supported by HITS-CLIP (25):
- ATP2B4 (ATPase plasma membrane Ca2+ transporting 4)
- SHROOM3 (shroom family member 3)
- ALDH2 (aldehyde dehydrogenase 2 family member)
- PDIA3 (protein disulfide isomerase family A member 3)
- VPS13C (vacuolar protein sorting 13 homolog C)
- MSRB2 (methionine sulfoxide reductase B2)
- ARID4A (AT-rich interaction domain 4A)
- NUP107 (nucleoporin 107)
- KCTD11 (potassium channel tetramerization domain containing 11)
- CPA2 (carboxypeptidase A2)
- USP4 (ubiquitin specific peptidase 4)
- MANF (mesencephalic astrocyte derived neurotrophic factor)
- MED12 (mediator complex subunit 12)
- LOXL2 (lysyl oxidase like 2)
- TPR (translocated promoter region, nuclear basket protein)
- RBFOX2 (RNA binding fox-1 homolog 2)
- ZC3H13 (zinc finger CCCH-type containing 13)
- TEP1 (telomerase associated protein 1)
- MAGI1 (membrane associated guanylate kinase, WW and PDZ domain containing 1)
- FZD6 (frizzled class receptor 6)
- MYH9 (myosin heavy chain 9)
- RPSA (ribosomal protein SA)
- NUCB2 (nucleobindin 2)
- GPATCH2L (G-patch domain containing 2 like)
- DAG1 (dystroglycan 1)

Targets supported by PAR-CLIP (17):
- ACTMAP (actin maturation protease)
- C1orf216 (chromosome 1 open reading frame 216)
- CLCN6 (Cl-/H+ antiporter 6)
- DCP1A (decapping mRNA 1A)
- DICER1 (dicer 1, ribonuclease III)
- EIF3F (eukaryotic translation initiation factor 3 subunit F)
- ELOVL1 (ELOVL fatty acid elongase 1)
- HIF1AN (hypoxia inducible factor 1 subunit alpha inhibitor)
- PI4K2A (phosphatidylinositol 4-kinase type 2 alpha)
- RAD50 (RAD50 double strand break repair protein)
- RALGDS (ral guanine nucleotide dissociation stimulator)
- RBPJ (recombination signal binding protein for immunoglobulin kappa J region)
- SRCAP (Snf2 related CREBBP activator protein)
- SRP54 (signal recognition particle 54)
- YAE1 (YAE1 maturation factor of ABCE1)
- ZBTB34 (zinc finger and BTB domain containing 34)
- ZNF644 (zinc finger protein 644)

microRNA: hsa-miR-146b-3p
